Ell (elongation factor RNA polymerase II)
Mus musculus, TransmiR v3, ChIP-seq

Level 1: binding at a predicted promoter (1):
- mmu-mir-6236

Level 2: binding at a promoter supported by high-throughput data (4):
- mmu-mir-686
- mmu-mir-7069
- mmu-mir-1938
- mmu-mir-706
